Organism: Homo sapiens
Source: ChEA3 tissue library, endocrine glands
Content: genes co-expressed with the factor in samples of this tissue

Co-expressed genes (300):
RPL23AP63, FRG2, NHEJ1, RP11-134K1.2, FTH1P1, SLC13A4, RPS15P5, NME1, POTEKP, TESMIN, RPL10P15, LAT2, ZFP82, EEF1A1P9, EEF1A1P16, AC144530.1, KCNJ14, CTC-451P13.1, HNRNPA1P22, RP1-228P16.7, ZGRF1, RP11-390K5.1, RPL12P25, RP11-115L11.1, ACTBP8,
IGBP1P1, RP11-959F10.5, TUBB8P7, AC096649.1, CTD-2015H6.2, RP11-1166P10.7, AC010492.5, PLSCR5, RP11-481K16.2, AL358852.1, USP50, AC012501.3, AC093106.4, RP11-389O22.5, RP11-359H3.1, AC025750.5, RNASEH1, AC017083.2, RP11-25H11.1, FASLG, RPL12P10, HNRNPA1P38, RP11-3L10.3, ACTG1P20, RP11-420H19.3,
RP4-570O12.2, RPL15P20, NOXRED1, RPL23AP71, RP11-118H4.1, RPS3AP5, RPL5P5, RPS27P23, AP000350.10, ACTBP14, SNX29P1, RPL26P35, RPL5P10, RSU1P2, RP11-529H20.3, ABI3, SACK1C, JMJD4, AC009362.2, CTD-2073O6.1, LY86, ACTG1P14, ANKRD37, TUBAP2, RP11-734J24.1,
EIF3LP2, TMCO2, EEF1A1P24, RPL21P129, RP11-33O4.2, AC008065.1, FMO9P, RPS4XP13, SELENOWP1, PABPC1P4, GMCL1, EEF1A1P12, RPL23AP35, ATXN7L1, RP11-330H6.5, AP000687.1, HSP90AB2P, ANHX, HCCS, TREM2, RPL36P2, PTCD1, HMGXB4, RPS4XP6, RP11-23E10.4,
ARHGDIG, LRRC3, AIMP2, TYROBP, AC005480.1, FTH1P8, AC018735.1, CTD-2124B8.2, NTAQ1, AC083899.1, RPS11P5, STK17A, RAD51B, CD53, BORCS5, ZNF134, RP11-193E15.4, RHOG, RPL39L, MYL12BP2, FNDC5, STYXL1, MTND2P9, PDE4B, HTR1D,
RPSAP4, ENOPH1, AC096664.1, AC010677.5, RP11-435F13.2, AC008753.3, C21orf58, RPL18AP15, CYTH4, OSGEP, AC004813.1, HERC2P4, DTWD2, MTRNR2L5, LY6G5C, RPS26P28, ULK2, RPL5P17, RP11-175B9.3, EEF1A1P13, TMEM42, AC079250.1, CTC-429P9.4, CSF2RA, MFSD11,
RNASE6, RP11-12M9.4, RPL3P2, RPSAP47, NFATC2, EEF1A1P6, RPSAP19, ALS2, GPX1, RP11-34P1.2, RP11-383G10.3, RNH1, LZIC, RP11-159H3.1, BBS5, RPS3P6, FUT2BP, OR7D2, RPS11P7, PTMAP2, CTA-351J1.1, RPS27AP1, RP11-203F10.6, ALKBH7, DMC1,
BLNK, RASL12, CENPK, TTC16, RPL23AP65, PCDH11X, H3P16, ACTG1P15, MILR1, TSPAN19, RP11-44D5.1, ACYP1, CWC25, HNRNPA1P39, ADAMTS16, INTS9, WNT9A, CAMKMT, RHOH, ADAM5, ORC2, CYP3A43, EEF1A1P19, GCSAML, PMS2P4,
C9orf78, OTOA, EEF1GP2, LMNTD1, ABCA17P, RPL5P9, RP11-586D19.1, TLR3, YDJC, RP11-7F17.1, CEP57L1, FSCN3, RP11-889L3.1, SAMD1, RP11-114H7.1, RP11-57C13.5, INTS14, RP11-829H16.2, RP11-583F2.1, PYHIN1, PRRG4, GIMAP5, NANOS1, FUT1, HLA-DRB3,
EEF1A1P22, DRC8, RP11-288H12.3, HECW1, ALDOAP2, EIF4EBP1, CDK10, SMIM7, DBF4, BNIP3L, FAUP1, HSP90AB3P, SOCS5P4, RPL23AP57, ZNF786, PMVK, RP11-577N1.2, SEC22A, RP11-142L4.3, ZBTB3, GTSF1, RP11-748H22.1, FGF4, AC068137.13, CD68,
RP5-972B16.2, ALOX5, RP11-665C16.9, FTLP5, HMGN2P7, RBM18, MRPL48, AC138744.2, AC023491.2, UGT2A1, FCER1G, IDNK, ACTBP11, BDH1, EEF1A1P8, MTATP8P1, ATP5MF, PARVG, CTD-2576F9.1, TIMM9, MTND5P12, ZNF286B, CPPED1, CES3, RP1-278E11.3,
BANF1P3, ARMH3, HBZ, DBF4B, CD48, RPL10AP1, SPATS2, PRR5, FTH1P2, TMEM267, HARBI1, MTND6P22, RP11-691N7.6, RPL12P38, AP1S3, HNRNPA1P4, ZW10, PMCHL2, RP11-220D10.1, CYP2F1, DOK1, NAP1L1P1, AC145141.1, RP11-564A8.4, C1QC

Transcription factor: ZNF227 (zinc finger protein 227)
